Organism: Rattus norvegicus
Source: Gene Ontology annotations
Aspect: biological process
Evidence codes: IDA direct assay; IEA electronic annotation; IMP mutant phenotype; ISO sequence orthology

Genes annotated directly (7):
- Slc6a13 (solute carrier family 6 member 13): involved in, ISO
- Slc5a8 (solute carrier family 5 member 8): acts upstream of or within, ISO
- Slc6a11 (solute carrier family 6 member 11): involved in, IEA; ISO
- Slco1a5 (solute carrier organic anion transporter family, member 1A5): involved in, IMP PMID:17957449
- Slc16a1 (solute carrier family 16 member 1): involved in, IDA (has input (S)-lactic acid; has target start location external side of plasma membrane; has target end location cytoplasmic side of plasma membrane; has input (R)-lactic acid; has target start location external side of plasma membrane) PMID:8526936; IEA; ISO
- Slc6a12 (solute carrier family 6 member 12): involved in, ISO
- Slc22a3 (solute carrier family 22 member 3): acts upstream of or within, ISO

Genes annotated directly: involved in, IEA (11):
Abcc1, Abcc2, Abcc3, LOC134480646, Slc16a11, Slc16a13, Slc16a14, Slc16a3, Slc16a5, Slc16a7, Slc16a8

Further genes annotated to more specific terms (138):
Abcb11 Abcb4 Abcc4 Abcd1 Abcd2 Abcd3 Abcg2 Acacb Ace Acsl1 Acsl3 Acsl4 Acsl6 Anxa1 Apoe Aqp8 Aqp9 Arv1 Atp8b1 Bdkrb2 Casr Cd36 Cd36l1 Ceacam1 Cpt1b
Cpt2 Crabp1 Crabp2 Crot Drd2 Drd3 Drd4 Emb Fabp1 Fabp12 Fabp2 Fabp3 Fabp4 Fabp5 Fabp6 Fabp7 Fabp9 Got2 Hnf1a Kcnj8 Kiss1r Lep Lhcgr LOC134486712 Lyn
Lypla1 Mfsd2a Mip Mpc1 Mpc1l Mpc2 Myc Nherf1 Nmb Nmur2 Nos2 Nr1h4 Oc90 Pla2g10 Pla2g12a Pla2g12b Pla2g2a Pla2g2c Pla2g2d Pla2g2e Pla2g2f Pla2g3 Pla2g4a Pla2g4f Pla2g5
Plin2 Pmp2 Pnpla8 Ppard Pparg Proca1 Ptgs2 Rbp1 Rbp2 Rbp7 Rps6kb1 Slc10a1 Slc10a2 Slc10a3 Slc10a4 Slc10a5 Slc10a6 Slc10a7 Slc16a12 Slc16a9 Slc17a5 Slc22a1 Slc22a13 Slc22a2 Slc22a22
Slc22a30 Slc22a6 Slc22a7 Slc22a8 Slc25a12 Slc25a17 Slc25a20 Slc25a35 Slc26a6 Slc26a7 Slc27a1 Slc27a2 Slc27a3 Slc27a4 Slc27a5 Slc27a6 Slc2a1 Slc43a3 Slc51a Slc51b Slc5a12 Slc5a6 Slc6a8 Slco1a1 Slco1a4
Slco1a6 Slco1a8 Slco1b2 Slco1c1 Slco2a1 Slco2b1 Slco3a1 Slco4a1 Stard10 Tspo2 Ucp2 Ugt1a2 Ugt1a3

GO term: monocarboxylic acid transport
The directed movement of monocarboxylic acids into, out of or within a cell, or between cells, by means of some agent such as a transporter or pore.
Identifier: GO:0015718
Parent terms: is a carboxylic acid transport
Child terms with annotated genes: acetate transport (1); pyruvate transport (9); phosphoenolpyruvate transport (1); bile acid and bile salt transport (29); formate transport (1); lactate transport (9); uronic acid transmembrane transport (1); biotin transport (3); creatine transmembrane transport (4); pantothenate transmembrane transport (1); fatty acid transport (95); bile acid secretion (9); aldonate transmembrane transport (1); 5-aminolevulinic acid import across plasma membrane (1); nicotinate transport (2)
